Organism: Mus musculus
Source: Gene Ontology annotations
Aspect: biological process
Evidence codes: IBA biological aspect of ancestor; IEA electronic annotation; ISO sequence orthology

Genes annotated directly (1):
- Sh3bgrl (SH3-binding domain glutamic acid-rich protein like): involved in, IBA; IEA; ISO

Further genes annotated to more specific terms (5):
Akt2, Mettl3, Nck1, Pkp1, Ythdf2

GO term: positive regulation of cytoplasmic translational initiation
Any process that activates or increases the frequency, rate or extent of cytoplasmic translational initiation.
Identifier: GO:1904690
Synonyms: up regulation of cytoplasmic translational initiation; up-regulation of cytoplasmic translational initiation; upregulation of cytoplasmic translational initiation
Parent terms: is a positive regulation of translational initiation; is a regulation of cytoplasmic translational initiation
Regulates: positively regulates cytoplasmic translational initiation
Child terms with annotated genes: positive regulation of cap-dependent translational initiation (3); positive regulation of cap-independent translational initiation (3)
